# GOBP_STRIATED_MUSCLE_CONTRACTION

Organism: Homo sapiens
Source: MSigDB 2026.2.Hs, GO biological process

striated muscle contraction

Members (233):
STC1, CHRNG, STAC, RPL35A, JPH1, CHRNB1, KCNQ1, RPL24, GPD1L, RPL11, MYBPC3, MYL2, C12orf57, DTNA, DMD, RPL3L, STRIT1, CACNA1G, RPLP1, RPL29, TCAP, MYH6, FLNA, RYR3, RPL31,
RPL17, RCSD1, RPL41, MYH7, PLN, CHRNE, NKX2-5, FGF12, ATP1B1, TNNT2, RPLP2, KCNA5, CACNA1D, SCN11A, SMPX, RPL36, DSP, RYR1, RPL9, AKAP9, DSG2, JPH4, GSN, TNNI3, KCNJ2,
KBTBD13, RPL14, PRKD1, MB, CACNB2, ADRB3, CACNA2D1, EEF2, TNNC1, PDE4B, P2RX4, RPL37, TNNT3, CHUK, SLC9A1, RPL37A, GJA5, GJC1, KCNJ3, VPS54, PKP2, EHD3, RPL4, KLHL41, PRKACA,
SCN9A, SCN4A, KCNE5, PIK3CG, CHRNA1, RPL12, CAV1, JUP, ZC3H12A, RPL10, MIR448, RPL6, RPL35, ANK2, ACTN3, RNF207, NOS1, TNNT1, ATP1A1, RPL36A, RYR2, CHRND, CALM3, ATP1A2, ADGRD1,
TNNI1, SCN10A, FKBP1C, KCNE4, MIR328, MYBPH, SRI, RPL10A, HCN4, KCNJ5, DSC2, RPL5, MIR200C, SCN3B, LMOD3, RPL27A, ASPH, RPL30, BIN1, NPPA, ADORA1, KCNE1, ADCY10, RPL7A, SCN2A,
UBA52, ACE2, MIR1-1, RPL15, MYH7B, MYL4, DMPK, SCN1A, SMAD7, FKBP1A, KCNH2, PDE4D, RPL23A, CLIC2, SCN2B, TPM1, RPL13A, CHGA, GNAS, RPL38, BMP10, RPLP0, MYH14, SCN7A, GSTM2,
SUMO1, FKBP1B, CAMK2D, SCN1B, PVALEF, SCN8A, CALM1, ATP2A1, JSRP1, TRPM4, RPL7, MYH8, GRK2, RPL8, KCNJ8, ADRA1B, RPL27, STAC3, MIR133A1, RPL13, RPL23, SCN3A, KCNN2, CAV3, CCDC78,
TRPV4, CASQ2, FGF13, RPL19, PIK3CA, ATP2A2, TNF, KCNE3, CA3, MYH3, DLG1, CTNNA3, KCND3, GATA4, GAA, CACNA1C, JPH3, ALDOA, SNTA1, ADRA1A, SLC8A3, STAC2, TRDN, MYL3, HSP90AA1,
GSTO1, SLC8A1, RPL18A, GJA1, CALM2, SCN5A, TNNC2, KCNE2, TTN, PGAM2, ADRB2, UCN, HRC, NEDD4L, JPH2, RPL39, MYLK2, ARHGEF11, MIR30E, RPL18, NOS1AP, CSRP3, TNNI3K, RANGRF, TNNI2,
RPL34, SYNM, RPL28, RGS2, RPL21, RPL32, CASQ1, SCN4B

Exact source: GO:0006941
